Organism: Homo sapiens
Source: Probes & Drugs

Targets (4):
- ADORA1 (adenosine A1 receptor): cellular pActivity 6.82
- ADORA2A (adenosine A2a receptor): cellular pActivity 6.43
- ADORA2B (adenosine A2b receptor): cellular pActivity 6.12
- ADORA3 (adenosine A3 receptor): cellular pActivity 6.31

Compound: PD179783
